# Myc (Myc proto-oncogene, bHLH transcription factor)

Organism: Mus musculus
Source: ChIP-Atlas target genes
Method: ChIP-seq peaks within 1 kb of the transcription start site, averaged over public experiments; at most 1,000 genes are listed

Genes ranked by mean peak score (1000):
Pemt Psme3 Ppp1r15b Nucleolin Wdr4 Mettl1 Eef1akmt3 Uspl1 Trmt10a Mttp Ubfd1 Ears2 Rpl5 Gar1 Riok2 Dynlt2a2 Dynlt2a3 Tbrg4 Eef1e1 Tcte3 Adh5 Ermardl2 Larp1 Ermardl1 Nolc1
Rpl32 Rpp38 Thg1l Mtg1 Anapc10 Abce1 Nop58 Odad4 Pla2g6 Mybbp1a G6pc3 Supv3l1 Aldh18a1 Gtf2ird2 Sdf4 B3galt6 Tars1 Gtf3c6 Fam185a Ccdc146 Pms2 Aimp2 Eif3b Atic Ppan
Cdk7 Cops7a Xpot Iars1 Ermard Cand1 Npm1 Hspa9 Pbrm1 Polr1b Rpl10a Snx5 Mgme1 Wdr43 Ddx21 Cct2 Twnk Mrpl43 Mrpl54 Srd5a1 Nsun2 Klf16 Eif3e Nme2 Rpl12
Lrsam1 Pigw Myo19 Fbl Ifrd2 Tma16 Mrpl23 Cox5a Polr3d Usp36 Eif4a1 Ino80 Pcbp1 Nme1 Rida Pop1 Gpatch4 Rps19 Timm9 2700049A03Rik Kctd9 Cdca2 Cstf1 Aurka Rps7
Ddx18 Hdgf Rack1 Atf7 Brca2 Prmt3 Laptm4a Trmt61a Smyd5 Usp16 Rpl27 Dazap1 Ercc6 Telo2 Secisbp2 Mthfd1l Wdr36 Rnmt Mims1 Cnbp Rpl13 Trmo Pes1 C1qbp Mrm1
Dph6 Nle1 Nat10 Nol12 Pprc1 Rps3a1 Khdrbs1 Ldha BC048403 Cmc1 Cad Top1 Nop2 Dhrs13 Mcm7 Ap4m1 Ube3d Anapc15 Rnps1 Slc19a1 Wars2 Mbd3 Ubr5 Rplp0 Kdm3a
Hemk2 Tfdp1 Gtpbp4 Ptbp1 Taf12 Hsf1 Bop1 Utp25 Arhgdia Med11 Eif3a Rpl36 Sil1 Golim4 Utp20 Mak16 Rps8 Vars1 D17H6S56E-5 Dctd Fnbp4 Trappc4 Rps25 Ebna1bp2 Cfap57
Trim65 Sdad1 Sgsm2 Tsr1 Psat1 Mat2a Ipo7 Ddx42 Ccdc47 Eef1ece2 Eef1akmt4 Alg3 Clns1a Morf4l2 Dph5 Asmt Rrp1b Rnf145 Lsm2 Polr3b Naca Cyp20a1 Rps15a Znhit6 Thoc1
Eif5a Rpl22 Eif2s3x Rita1 Ddx54 Atl3 Rsad1 Rps5 Rps27a Clhc1 Riox2 Hgh1 Gid4 Atad3a Spout1 Atp5mc2 Ddhd2 Srm Itfg2 Pabpc1 Srsf7 Pradc1 Cct7 Exosc5 Bckdha
Isy1 Slc7a1 Mrpl12 Slc20a1 Tsacc Cct3 Nudt9 Rpl21 Ruvbl1 Rpl23 Ybx3 Mettl25 Ccdc59 Rpl11 Rpsa Rpl35a Iqcg Chlsn Dhx33 Rpl37 Yars1 S100pbp Trub1 Prpf19 Slc25a39
Epc1 Ppia Nifk Cbx5 Sphk2 Slc3a2 Ube2q1 Capn15 Rrs1 Sfxn1 Hnrnpa1 Gmfb Psph Cct6a Rpl18 Prpf3 Kifc1 Tomm5 Utp23 Mcph1 Kat2a Nol8 Cenpp Kmt2d Fam227b
Dtwd1 Aen Med20 Gm20517 Bysl C87436 Rps26 Pibf1 Dis3 Mthfd2 Polr3h Rps10 Tomm20 Adnp Pus3 Ddx25 Ltv1 Rsl1d1 Osgep Apex1 Adpgk Aatf Zzz3 Lrrc73 Polr3e
Pet117 Kat14 Shmt2 Wdr89 Pdia5 Tmem120b Hilpda Rae1 Rpl38 Hnrnpr Tasor2 Hnrnpf Ddx39b Tmem185b Zwilch Rpl4 Phf7 Bap1 Tspan4 Dpagt1 Gm12500 Ampd2 Pelp1 Rps3 Rpl18a
Tcp1 Mrpl18 Ndufs1 Eef1b2 BC003965 Shmt1 Thumpd3 Saysd1 Iba57 Wipf2 Nup50 Cct5 Atpsckmt Rpl14 Nopchap1 Rpl17 Taf1c Pole4 Snrpd1 Slc29a1 Cdca7 Sf3b3 Cog4 Zfp869 Poli
Ufsp2 Cfap96 Ercc6l2 Otulin Mri1 Thada Ubqln4 Lamtor2 Zfp451 Larp4 Nr1d1 Cct8 Gsto1 Qtrt1 Zfp146 Ywhae Ctps1 Nek4 Cct4 Ran Odc1 Impdh2 Cnpy3 Eef1a1 Alg8
Mre11a Focad Dgat2 Bax Ankrd49 Pus1 Snrpa1 Hspd1 Mrpl52 Rcl1 Sae1 Hspe1 Ccdc134 Trappc2b Rps23 Map2k7 Ptprs Clcn3 Rpl13a Vps52 Rps18 Rps28 Ndufa7 Heatr1 Eif1ad
Banf1 Trmt2a Ranbp1 Birc6 Ccdc126 Ciart Tcerg1 Ankrd28 Nob1 Txnl4a Naa12 Ipo13 Ncoa5 Imp3 Pbld2 Hnrnph3 Prmt5 Mthfd1 Mlxip Zmym6 Ndufaf4 Sspn Napepld Rccd1 Nol9
Rfc1 Luc7l Diaph1 Tfap4 Nudcd2 Ppat Paics Tigd5 Kansl2 Eef1d Tas1r1 Srsf1 Nol11 Trpc4ap Hmmr Zc3h8 Lrrc8a Birc2 Cox18 Senp5 Tmem230 Stat3 Zbtb35 Mllt1 Pycr1
Agpat5 Dtwd2 Taf4b Aasdh Aspscr1 Pitpnb Zcchc7 Tomm70a Eif2s2 Cpsf1 Mdn1 Dnajc27 Parp1 Lap3 Avpi1 Zdhhc12 Pfas Ccne2 Tsnax Serbp1 Tfrc Ap3m1 Adk Gtf3c4 Ddx31
Kti12 Acsl5 Pdcd11 Mphosph10 Mcee Rps6 Atp5mk Tmem42 Sac3d1 Mrto4 Emc1 Lsm4 Fhip2a Zfp507 Ttc13 Arv1 Naa25 Eif4b Calm3 Zfp623 Wdr70 Rrp9 Parp3 Cnpy2 Polr1f
Rpl8 Pabpc4 Pa2g4 Pycr3 Wdr77 Atp5pb Rpf2 Nop16 Higd2a Caprin1 Ppm1a Nfyc Rnf44 Wdr41 Zbtb49 Lyar Snrnp35 Exosc2 Cnot4 Hk2 Zdhhc3 Exosc7 Trmt6 Mcm8 Uba52
Cfdp1 Dhrs11 Eprs1 Rpl9 Lias Pus7 Pkm Nr4a2 Taok2 Rpl29 Sugp2 Armc6 Uchl3 Qtgal Clpp Rpl30 Pdss1 Kifc5b Scamp4 Adat3 C030006K11Rik A430005L14Rik Asns Anapc5 Gnpat
Fsaf1 Adat1 G3bp2 Dhps Eif2s1 Atp6v1d Llph Naa10 Abhd11 Xrn2 Oasl1 Irak1bp1 Tprkb Nat8f1 Snx8 Ddx50 Trp53 Pusl1 Acap3 Slc29a2 Wrap53 Pyurf Uso1 Rps24 Ntpcr
Farsa Bcat1 Gnpnat1 Lig3 Wdr74 Zc3h6 Nup153 Smyd2 Ccar1 Rrn3 Cluh Klhdc4 Snai1 2410002F23Rik Ntmt1 Hnrnpl Mrpl36 Dnajc16 Mapk8 Rpl23a Rpl35 Ipo4 Gtpbp6 Fbxw2 Kpnb1
Pwp1 Rplp1 Tsfm Noc2l Afg2a Nudt6 Scap Rpusd2 Eif4g1 Slc50a1 Rbm3 Nutf2 Set Ppp1r14b Xpnpep3 Nkiras1 Taf5 Tdrd3 Tmed3 Mrps28 Papola Mapk1ip1l Nr1d2 St13 Wdr55
Dimt1 Arf6 Ranbp2 Dph1 Abcf1 Ube2n Wdr12 Carf Nup58 Rpl15 Snrpa Seh1l Rpl19 Puf60 Nip7 Cog8 Impdh1 Ss18 Prr14l Dyrk1b Rbm25 Urb2 Taf5l Ttc32 Eef2kmt
BC024978 Tfb2m Cnst Trit1 Rpl26 Mnd1 Tial1 Fbxo33 Slc61a1 Eef1g Mtx3 Gpn3 Fam216a Cd63 Chrac1 Msl2 Tmem186 Pmm2 Chtop Entpd6 Rps17 Cmss1 Rps13 Tmem11 Prmt7
Gars1 Ube2c Mrpl1 Rexo2 Kmt2c Ppid Hnrnpab Arsg Rsl24d1 Plekha1 Psmg4 Ubap2 Mga Mettl13 Nufip1 Gpalpp1 Suclg2 Fitm2 Ddx10 Abca3 Abca17 Rpl27a Rpl6 Dkc1 Eif2b3
Senp3 Tmed7 Eif1a Txn2 Atp5f1e Ppp2r2a Mrps18b Polr2l Cherp Pgam1 Ppp1r10 Slc33a1 Ccdc171 Fra10ac1 Taf8 Cfap298 Noc4l Ddx51 Eif3d Qrich1 Slc16a6 Wee1 Rps11 Sec31a Mtdh
Fnip2 Xrcc6 Desi1 Hjurp A730008H23Rik P4hb Mars2 Rps27l Urgcp Dus4l Cog5 Vcpkmt Gtf2h3 Eif2b1 Dnajc13 Agk Pim3 Dnph1 Sox12 Safb2 Safb Ybx1 Srcap Rad1 Brix1
G3bp1 Tmem97 Zdhhc16 Exosc1 Slc35e2 Smarca4 Dnajb4 Fubp1 Atad1 Septin11 Xpo7 Strap Ppib Crtc1 Dcakd Uba1 St3gal1 Srek1 Mettl23 Tsr2 Trap1 Max Orc5 Hps5 Gtf2h1
U2af2 Igsf9 Fnta Pom121 Slirp Nrp Alkbh1 Cmtr2 Heatr6 Slc30a7 Extl2 Hagh Fahd1 Ncbp2 Ncbp2as2 Gtf3a Nup85 Akap11 Bod1l Aacs Shc1 Pfn4 Map2k6 Pdcd2 Wdr75
Nudcd1 Eny2 Tm9sf4 Hdhd2 Fntb Rrp15 Eef2 Rab8a Rps2 Nfe2l1 Lcorl Cks1b P2rx4 Hapstr1 Mknk1 Pih1d2 Nkapd1 Clptm1l Wdr3 Srsf3 Pdp1 Zscan25 Rps14 Mtrr Fastkd3
Polr1a Capn10 Tcof1 Ccdc86 Stt3b Trip4 Sephs2 9130401M01Rik Psmc2 Ddx56 Fam91a1 Dmac2 Ankmy2 Hsp90ab1 Ddx27 Tmem43 Chchd4 Bzw2 Slc25a32 Dcaf13 Mapk6 Ptcd3 Akr1b1 Foxn2 Birc5
Dnajc2 Ydjc Ccdc116 Dhx37 Bnip1 Pnpo Rpp14 Htd2 Lrrc8b Zgrf1 Larp7 Usp20 BC005624 Fpgs Aprt Adissp Sppl2b Atf6 Ccdc9 Eid1 Xpc Lsm3 Tef Ddx41 Slc25a28
Ints12 Gstcd Elp1 Abitram Ezh2 Dhx30 Slc25a26 Rpl22l1 Brd2 Atp6v1c1 Macrod1 Nubp1 Fasn Cited2 Canx Wiz Tmem209 Ssmem1 Akap1 Calm2 Gas2 Lipt2 Rap1gds1 Got2 Serf2
Smndc1 H2-DMa Utp4 Derpc Chtf8 Zfp1001 Zfp148 U2surp Eno3 Tbl3 Tbc1d7 Zfp457 Rps12 Trmt10c Rpl24 Rmp64 Dus3l Espl1 Fancf Psmd5 Rbm14 Gm21992 Zfp280d Psmd3 Krr1
Cep63 Anapc13 Srsf6 Esco1 Pomt1 Foxp4 Cdca7l Smarca2 Phospho1 Ddb1 Hdac2 Ddost Bcl7c Cdk8 Wtap Pum1 Rps29 Dars1 Tmem238 Naf1 Trnau1ap Adck5 Txlna Drg2 Elac2
Siral2 Sco2 Yae1d1 Sap18b Sap18 Mrpl17 Prdx1 Trim28 Jade1 Glrx3 Slc12a9 Eef2k Ppm1l Prag1 Trappc10 Vps4b Crebzf St6galnac4 Med21 Tent4a Nop14 Grk4 Pou2f1 Cltc Pdf
Cdc42 Pus7l Irak4 Abcc10 Lsm7 Polr2m Rnf4 Gcsh Rassf1 Eps15l1 Ctbp2 Ptprf Sfpq 2610318N02Rik Heatr3 Rad50 Ddx11 Gtpbp10 Ticam1 Utp11 Ilf3 Rnf13 Smarcc1 Polr3g Mblac2
